cerebellar atrophy with seizures and variable developmental delay
Xenopus laevis, Alliance of Genome Resources disease annotations

An autosomal recessive intellectual developmental disorder characterized by cerebellar ataxia associated with atrophy of the cerebellar vermis on brain imaging, seizures, and variable developmental delay that has material basis in homozygous or compound heterozygous mutation in the CACNA2D2 gene on chromosome 3p21.

Identifier: DOID:0070741
Synonyms: CACNA2D2-related disorder; CASVDD
Parent terms: is a autosomal recessive intellectual developmental disorder; is a epilepsy; is a Developmental Disabilities; is a primary cerebellar degeneration
Evidence codes: IEA electronic annotation

Associated genes (2):
- cacna2d2.L (calcium voltage-gated channel auxiliary subunit alpha2delta 2 L homeolog): implicated via orthology, IEA based on CACNA2D2 (Hsa)
- cacna2d2.S (calcium voltage-gated channel auxiliary subunit alpha2delta 2 S homeolog): implicated via orthology, IEA based on CACNA2D2 (Hsa)
